# Broad clavicle

Organism: Homo sapiens
Source: DisGeNET, all sources
Class: Finding

Score 0.1 to 0.3 (9):
- ATP7A (ATPase copper transporting alpha)
- MMP2 (matrix metallopeptidase 2)
- MMP14 (matrix metallopeptidase 14)
- PTH1R (parathyroid hormone 1 receptor)
- WNT7A (Wnt family member 7A)
- TRIP11 (thyroid hormone receptor interactor 11)
- PTDSS1 (phosphatidylserine synthase 1)
- SOST (sclerostin)
- SH3PXD2B (SH3 and PX domains 2B)

UMLS: C0426801
